Organism: Homo sapiens
Source: ChEA3 tissue library, circulatory
Content: genes co-expressed with the factor in samples of this tissue

Co-expressed genes (300):
SOD2P1, ST6GALNAC5, STXBP5L, LRP1B, SLC22A3, HOXA13, MANBA, TRHDE, ARSI, RP11-10G15.4, HOXC11, CTD-2110K23.1, COL11A1, PABPC4L, COQ10BP2, PITX2, CTD-2278B20.1, ELOBP3, PTPRN, XYLT2, POU3F2, GABRQ, KRT19P2, RP11-435I3.1, SOX1,
ZNF877P, NALCN, GABRA5, KRTAP19-8, AC010740.1, DEFB106B, RGS21, H3P26, SERPINB7, RP11-170N16.2, CTD-2269E23.4, SCN2A, RP11-296O14.2, DLEC1P1, AL031601.5, XRCC4, RP11-299A16.1, VAT1L, HOXD10, ITM2BP1, SNAI3, SNX25, OR4A19P, ACTG1P18, KRT8P46,
WDR86, AC171558.3, RP5-865E18.2, RPL5P2, CTC-830E23.1, RP11-815D16.1, RPS29P26, SLC12A8, RPL5P16, IFNE, SARDH, PTK7, PHB1P13, HOXC12, AF224669.3, KLHDC7B, ANO4, TENM4, RP11-1J11.1, RP11-49I11.3, OSTN, VPS50, USP17L15, RBMX2P1, PRDX3P4,
CHCHD3P2, AC124312.1, BRINP3, KCNK13, LAMC2, XYLT1, NOVA2, NEO1, COL12A1, RP11-478L17.1, RP11-56L13.4, MTCL3, RPL7L1P9, KCTD16, RPL12P20, RP11-491H9.3, RP11-17P16.2, NTN3, AC004945.1, AC007312.3, ONECUT2, ABTB3, RP11-665C14.1, TEX11, RP11-10E6.1,
ITGA4, HS3ST3A1, CDK15, RP11-49I11.2, SCN9A, SHC3, GALNT12, STRA6, ENSAP3, GALNT18, CHCHD4P5, PRICKLE2, SMR3A, NCAM2, RP11-359B20.5, ADAMTSL1, DSE, KCNMA1, DSG2, LSM1P1, VGF, TTC39CP1, EGFEM1P, FLRT3, BCHE,
ANTXR2, CLTCL1, RP11-486G15.1, KCNG1, FCF1P10, TGFBR1, NOTCH2, CADPS, TPST1, ZNF69, PTGES3P5, LRRC37A15P, RP11-613M10.8, RP11-6B19.3, RP11-638D14.1, KNDC1, SMYD3, RNF128, IP6K3, RP11-81B10.2, GPC6, RP11-402L5.2, AKIRIN1P1, P4HA3, MESTP3,
KIF26B, NDST3, RP11-588D3.1, AP000860.2, MME, RP11-208G20.3, P2RX1, SLC7A5P2, LRP11, ABCC4, CHSY3, FIBCD1, IFNA1, AQP11, MOCOS, SLC22A13, USP17L11, RP11-231C14.5, CAMK2A, RTN1, OR2M7, HSD17B6, CD82, AC016909.2, RP11-956A19.1,
PDZRN3, ENPP7P5, PCNAP1, MEST, LMBRD2, DGKI, SPON2, RP11-510P12.1, RTL1, EDEM3, PPP1R3C, PHKA1, RP11-121C1.1, HSPD1P14, BEND3P3, SMG1P6, RPL7AP61, SLC9A7, TENT5A, ENTPD4, SLC35D1, ZNF805, ENPP7P1, CTHRC1, SLC24A3,
RP11-541M12.3, STPG4, RP11-467J12.3, RPL23AP36, RP11-338N12.1, YTHDF1P1, ASIC5, SNRPCP4, WBP1LP10, RBPMS2P1, RP11-307N16.6, KCTD10P1, RP1-172B20.6, HAS1, THUMPD3P1, RP11-809N8.6, POU3F3, HTR7, GLS, P4HA1, RP11-10L12.1, OR4F14P, HMGB4, ZNF491, ADAM19,
CRISPLD2, PANX1, SLC22A17, KCNE4, RP11-176H8.1, GNG10P1, RP11-172C16.5, COL5A1, CPA4, IL21, COL3A1, SYDE2, TBC1D19, ADAMTS20, ADAMTS16, RP11-235P11.1, NPTXR, TRBVA, RP11-545M17.2, TYRP1, GRIA3, TIGD2, OR6L2P, DSC3, NXPE2P1,
FAT1, SLC30A5, RP11-720N19.1, ROR2, RP11-180P8.5, RPSAP57, RP11-465I4.3, SLC25A39P1, RPL23AP33, GTF3AP1, RP5-991C6.2, RP11-1053O12.1, RP11-586K12.13, RP1-161N10.1, LIMK1, EMC1, PRNP, FSBP, NKX2-3, PTGFR, ANOS1, OR51K1P, NBEA, MLEC, IFNA13,
NBAS, UBE2CP1, LUM, HPS3, LRFN5, SLC9A7P1, COL7A1, CTC-788C1.2, TRIM2, CTB-20D2.1, RP3-403A15.5, CDHR5, ELP1, RP11-344L13.1, CLCN5, SLC39A11, CDH11, RP11-750I4.2, AL355480.2, MYRF, GAMTP2, ITFG1, IGF2R, LIMCH1, AC006195.2

Transcription factor: HOXD13 (homeobox D13)
